# TSHZ1 (teashirt zinc finger homeobox 1)

Organism: Homo sapiens
Source: ChEA3 tissue library, brain
Content: genes co-expressed with the factor in samples of this tissue

Co-expressed genes (300):
HOXB3, HOXB5, RBP1, RP11-815I9.5, ABCB10P4, HOXD3, SKAP2, RPL12P30, POLA1, RPL7L1P11, KIF15, CTD-2649C14.1, CTD-3057O21.1, HOXB9, HOXA3, HOXD4, CYP26B1, AC009336.19, HOXA4, TMEM131L, OR9A3P, NCAM1, STMN2, HOXB8, HOXC4,
GFRA1, C14orf132, CSNK1G2P1, HOXB4, RANBP6, SRRM2, ZNF682, NELL1, ELAVL4, TMEM132E, PLXNA2, RELN, KCNK9, KCNC1, MTCL2, GLRA2, AC011753.6, TNPO2, RCC2P7, HOXA5, INA, MYT1, SSBP3, PBX1, AC105402.2,
MAPT, HOXA1, SF1, ABLIM1, GNAS, RTN1, ISL1, ZMIZ1, NSG1, ENO2, PTGR3, CKS1BP5, SEPTIN3, SKI, ALDH1A2, HOXB2, EVL, EBF4, ACKR3, DAB2IP, GNAO1, MAST1, NISCH, SOX3, ZNF503,
MINAR1, ACTL6B, ATN1, PA2G4P3, SPEN, DOC2B, DTX4, SPPL2C, SH3GL2, RAI1, KRT18P61, CADM3, RERE, CAND2, NLGN2, SLC8A2, CNST, SUMO2P2, RP11-331F4.1, NRXN2, ZCCHC14, CDC42EP4, DTX1, CELSR2, PLK5,
KCNH8, SHISA6, NPIPA1, GRIP2, FBXO31, VASH1, MADD, MCF2L, RP5-1187M17.10, KCNQ2, APC2, IQSEC3, CHGB, CIC, PRR36, TTBK1, NMNAT2, HOXC5, PRRT2, CRTC1, RGMA, KCNC3, AGAP1, FAM131B, CA10,
STX1B, PPM1H, HNRNPUL2, KCNIP4, ATP1A3, KCTD2, SAFB, DENND4B, CATSPER3, HOXB6, PTPRN2, IGLON5, PIANP, PKD1, RP11-63K6.1, GOLGA7B, ADD2, NREP, SPTBN2, TMEM151B, CLIP3, SPOCK2, ATP6V1G2, SAMD14, TMEM63C,
SCAMP5, PRDM8, GABRA6, CLSTN1, ANKS1A, RP11-1217F2.9, PER1, SREBF2, CLSTN3, KIF5A, CELF3, RP11-834C11.7, RUNX1T1, GABBR1, NDNF, RP11-83M16.4, CAMKK2, RGS2, PTCH1, GNG3, CSDC2, GDI1, BAHCC1, RGS11, CBFA2T3,
CYFIP2, LRP3, MTSS2, RP11-618I10.1, PDZD4, SYT4, ABCC8, SPTB, CDK5R1, CCNI, GRIN2C, MICOS10P4, HS3ST4, MGAT3, SNAP91, SLC32A1, RPL12P8, MAPK8IP2, MAPRE2, LHFPL4, TBKBP1, CBLN3, SLC12A5, TLE5, PRRC2B,
EEF1A2, ATP1B2, KIF3C, MAPK8IP3, CLASRP, DLG4, JPH3, JPH4, GRM4, FOXO3, CDKN1B, CDH22, PPFIA4, ZP2, ACAP3, KCND2, HIPK2, RAB11FIP3, URGCP, UBE2QL1, TUBB4A, FAT2, AMIGO1, TNXB, SEZ6L2,
L1CAM, UNC5A, GABRD, KIF1A, RUSC2, LIN7A, NFIX, CAMK2N1, HECTD4, MLLT6, KNDC1, AC005336.5, KLF13, LMAN1L, MT-ND1, TEF, GALNT8, ASIC1, DYNLL2, STXBP1, CBX7, HID1, PIP5K1C, TRMT9B, SYT2,
NOVA2, NPTX1, PRR12, CNTNAP1, BRSK2, CARMIL3, CRMP1, TLE2, TIAM1, ZBTB4, ATP2A2, DNAJB2, MEIS2, LCN8, HRH3, GBA2, SHANK1, KLC2, AMER3, CTIF, SPOCK1, APBA2, SYNGR1, AL353898.1, CADM4,
NANOGP4, RAB3A, GALNT9, RP3-393P12.1, SCOCP1, PLPPR1, ELMO1, ENOX2, TMCC2, AJM1, SLIT3, SV2A, GNG13, BRPF3, CACNA2D2, NXPH3, RSAD1, FAM78B, WNK2, NDRG4, CHN2, CKB, ARHGEF25, CELSR3, MAPRE3
